# GOMF_SUMO_TRANSFERASE_ACTIVITY

Organism: Homo sapiens
Source: MSigDB 2026.2.Hs, GO molecular function

SUMO transferase activity

Members (35):
CBX4, CDKN2A, EGR2, HDAC4, HDAC7, KIAA1586, MDM2, MUL1, NSMCE2, PIAS1, PIAS2, PIAS3, PIAS4, PML, RANBP2, RGPD1, RGPD2, RGPD3, RGPD4, RGPD5, RGPD6, RGPD8, RNF212, RNF212B, SUMO3,
TOPORS, TRIM27, TRIM28, TRIM60, UBE2I, UHRF2, ZBED1, ZMIZ1, ZMIZ2, ZNF451

Exact source: GO:0019789
